poly-pyrimidine tract binding
Mus musculus, Gene Ontology annotations

Binding to a stretch of pyrimidines (cytosine or uracil) in an RNA molecule.

Identifier: GO:0008187
Parent terms: is a single-stranded RNA binding
Child terms with annotated genes: poly(U) RNA binding (21); poly(C) RNA binding (1)
Aspect: molecular function
Evidence codes: IBA biological aspect of ancestor; IDA direct assay

Genes annotated directly (3):
- Ikzf1 (IKAROS family zinc finger 1): enables, IDA PMID:21245044
- Cpeb2 (cytoplasmic polyadenylation element binding protein 2): enables, IDA PMID:12672660
- U2af2 (U2 small nuclear ribonucleoprotein auxiliary factor (U2AF) 2): enables, IBA

Further genes annotated to more specific terms (22):
Khdrbs2, Hnrnpu, Rbm11, Msi2, Dis3l2, Patl1, Dazap1, Khdrbs1, Patl2, Pabpc1, Atxn1, Rbms3, Cirbp, Mcrs1, Fmr1, Hnrnpc, Msi1, Rps7, Ssb, Pabpc4, Khdc1a, Pnpt1
